# cerebral cortex GABAergic interneuron differentiation (GO:0021892)

Organism: Mus musculus
Source: miEAA, GO Annotations indirect mature

microRNAs (4):
- mmu-miR-124-3p
- mmu-miR-3971
- mmu-miR-5046
- mmu-miR-5110
